GO term: aspartyl-tRNA aminoacylation
Species: Pseudomonas aeruginosa PAO1
Database: Gene Ontology annotations
Description: The process of coupling aspartate to aspartyl-tRNA, catalyzed by aspartyl-tRNA synthetase. The aspartyl-tRNA synthetase is a class-II synthetase. The activated amino acid is transferred to the 3'-OH group of an aspartic acid accetping tRNA.
Identifier: GO:0006422
Parent terms: is a tRNA aminoacylation for protein translation
Aspect: biological process
Evidence codes: IBA biological aspect of ancestor; IEA electronic annotation

Genes annotated directly (1):
- aspS (aspartate--tRNA ligase): involved in, IBA; IEA
